Organism: Homo sapiens
Source: Harmonizome dataset GeneRIF Biological Term Annotations
Set type: biological term
Association: gene-biological term associations from literature-supported statements describing functions of genes
Measurement: association by literature curation

Genes (138):
- ABCC8 (ATP binding cassette subfamily C member 8)
- ABCG8 (ATP binding cassette subfamily G member 8)
- ACE (angiotensin I converting enzyme)
- ADIPOQ (adiponectin, C1Q and collagen domain containing)
- ADPGK (ADP dependent glucokinase)
- AGER (advanced glycosylation end-product specific receptor)
- AGT (angiotensinogen)
- AHSG (alpha 2-HS glycoprotein)
- AKT1 (AKT serine/threonine kinase 1)
- AKT2 (AKT serine/threonine kinase 2)
- ANXA1 (annexin A1)
- AOC3 (amine oxidase copper containing 3)
- APOC1 (apolipoprotein C1)
- APOC3 (apolipoprotein C3)
- ARRB2 (arrestin beta 2)
- BIRC5 (baculoviral IAP repeat containing 5)
- BOLA3 (bolA family member 3)
- CALCA (calcitonin related polypeptide alpha)
- CAPN10 (calpain 10)
- CCL5 (C-C motif chemokine ligand 5)
- CCN2 (cellular communication network factor 2)
- CD40LG (CD40 ligand)
- CD59 (CD59 molecule (CD59 blood group))
- CNDP1 (carnosine dipeptidase 1)
- CPT1A (carnitine palmitoyltransferase 1A)
- CRP (C-reactive protein)
- CRYM (crystallin mu)
- CTH (cystathionine gamma-lyase)
- CTNNB1 (catenin beta 1)
- CXCL8 (C-X-C motif chemokine ligand 8)
- CYC1 (cytochrome c1)
- CYP2E1 (cytochrome P450 family 2 subfamily E member 1)
- DEAF1 (DEAF1 transcription factor)
- DEFB1 (defensin beta 1)
- DPP4 (dipeptidyl peptidase 4)
- ECE1 (endothelin converting enzyme 1)
- EDN1 (endothelin 1)
- ENPP1 (ectonucleotide pyrophosphatase/phosphodiesterase 1)
- FABP1 (fatty acid binding protein 1)
- FOXO1 (forkhead box O1)
- FTO (FTO alpha-ketoglutarate dependent dioxygenase)
- G6PC1 (glucose-6-phosphatase catalytic subunit 1)
- G6PC2 (glucose-6-phosphatase catalytic subunit 2)
- GCG (glucagon)
- GCH1 (GTP cyclohydrolase 1)
- GCK (glucokinase)
- GCKR (glucokinase regulator)
- GHRL (ghrelin and obestatin prepropeptide)
- GLDC (glycine decarboxylase)
- GLRX5 (glutaredoxin 5)
- GPX1 (glutathione peroxidase 1)
- GRB2 (growth factor receptor bound protein 2)
- HBA1 (hemoglobin subunit alpha 1)
- HIF1A (hypoxia inducible factor 1 subunit alpha)
- HMGB1 (high mobility group box 1)
- HNF1A (HNF1 homeobox A)
- ICAM1 (intercellular adhesion molecule 1)
- IFI30 (IFI30 lysosomal thiol reductase)
- IGF1 (insulin like growth factor 1)
- IGFBP1 (insulin like growth factor binding protein 1)
- IL12A (interleukin 12A)
- IL18 (interleukin 18)
- IL1A (interleukin 1 alpha)
- IL1B (interleukin 1 beta)
- IL4 (interleukin 4)
- IL6 (interleukin 6)
- INS (insulin)
- IRS1 (insulin receptor substrate 1)
- KCNJ11 (potassium inwardly rectifying channel subfamily J member 11)
- KCNMA1 (potassium calcium-activated channel subfamily M alpha 1)
- KCNMB1 (potassium calcium-activated channel subfamily M regulatory beta subunit 1)
- KDR (kinase insert domain receptor)
- KRT8 (keratin 8)
- LEP (leptin)
- LEPQTL1 (Leptin, serum levels of)
- LPL (lipoprotein lipase)
- MAPK1 (mitogen-activated protein kinase 1)
- MIR33B (microRNA 33b)
- MLXIPL (MLX interacting protein like)
- MTHFR (methylenetetrahydrofolate reductase)
- MTNR1B (melatonin receptor 1B)
- NAMPT (nicotinamide phosphoribosyltransferase)
- NCF1 (neutrophil cytosolic factor 1)
- NFKB1 (nuclear factor kappa B subunit 1)
- NOS2 (nitric oxide synthase 2)
- NOS3 (nitric oxide synthase 3)
- NOX1 (NADPH oxidase 1)
- NPHS1 (NPHS1 adhesion molecule, nephrin)
- NSA2 (NSA2 ribosome biogenesis factor)
- PCK2 (phosphoenolpyruvate carboxykinase 2, mitochondrial)
- PDX1 (pancreatic and duodenal homeobox 1)
- PIK3R2 (phosphoinositide-3-kinase regulatory subunit 2)
- PLTP (phospholipid transfer protein)
- PON1 (paraoxonase 1)
- PPARA (peroxisome proliferator activated receptor alpha)
- PPARD (peroxisome proliferator activated receptor delta)
- PPARG (peroxisome proliferator activated receptor gamma)
- PRKCA (protein kinase C alpha)
- PRKCB (protein kinase C beta)
- PRKCD (protein kinase C delta)
- PROX1 (prospero homeobox 1)
- PTCH1 (patched 1)
- PTEN (phosphatase and tensin homolog)
- PTGS2 (prostaglandin-endoperoxide synthase 2)
- PYY3 (peptide YY 3 (pseudogene))
- RAN (RAN, member RAS oncogene family)
- RELA (RELA proto-oncogene, NF-kB subunit)
- REN (renin)
- RETN (resistin)
- ROCK1 (Rho associated coiled-coil containing protein kinase 1)
- SAA1 (serum amyloid A1)
- SETD7 (SET domain containing 7, histone lysine methyltransferase)
- SGK1 (serum/glucocorticoid regulated kinase 1)
- SHC1 (SHC adaptor protein 1)
- SI (sucrase-isomaltase)
- SIRT1 (sirtuin 1)
- SIRT2 (sirtuin 2)
- SLC2A1 (solute carrier family 2 member 1)
- SMG1 (SMG1 nonsense mediated mRNA decay associated PI3K related kinase)
- SMO (smoothened, frizzled class receptor)
- SNAI1 (snail family transcriptional repressor 1)
- SPHKAP (SPHK1 interactor, AKAP domain containing)
- SREBF1 (sterol regulatory element binding transcription factor 1)
- TCF7L2 (transcription factor 7 like 2)
- TFPI (tissue factor pathway inhibitor)
- TGFB1 (transforming growth factor beta 1)
- TNF (tumor necrosis factor)
- TNFRSF1B (TNF receptor superfamily member 1B)
- TRPC6 (transient receptor potential cation channel subfamily C member 6)
- TRPV1 (transient receptor potential cation channel subfamily V member 1)
- TXN (thioredoxin)
- TXNIP (thioredoxin interacting protein)
- UCHL1 (ubiquitin C-terminal hydrolase L1)
- UCP2 (uncoupling protein 2)
- UCP3 (uncoupling protein 3)
- UNC13B (unc-13 homolog B)
- VEGFA (vascular endothelial growth factor A)
- XDH (xanthine dehydrogenase)

Gene list: hyperglycemia
